# transcription factor TFIIF complex

Organism: Homo sapiens
Source: Gene Ontology annotations
Aspect: cellular component
Evidence codes: IBA biological aspect of ancestor; IEA electronic annotation; IPI physical interaction; TAS traceable author statement

A general transcription initiation factor which in humans consists of a heterodimer of an alpha and a beta subunit. Helps recruit RNA polymerase II to the initiation complex and promotes translation elongation.

Genes annotated directly (2):
- GTF2F2 (general transcription factor IIF subunit 2): part of, IPI PMID:11183778; IEA; IBA
- GTF2F1 (general transcription factor IIF subunit 1): part of, IPI PMID:11183778; TAS PMID:1734283; IBA

Identifier: GO:0005674
Parent terms: is a RNA polymerase II transcription regulator complex; part of RNA polymerase II, holoenzyme
